Organism: Mus musculus
Source: MSigDB 2026.2.Mm, Mammalian Phenotype Ontology

Members (9):
- Ptprj (protein tyrosine phosphatase receptor type J)
- Tbx3 (T-box 3)
- Fhod3 (formin homology 2 domain containing 3)
- Kif3a (kinesin family member 3A)
- Gata4 (GATA binding protein 4)
- Tal1 (T cell acute lymphocytic leukemia 1)
- Foxo1 (forkhead box O1)
- Pkn2 (protein kinase N2)
- Ccdc160 (coiled-coil domain containing 160)

Gene list: MP_DELAYED_HEART_LOOPING
late onset of the initiation and/or completion of looping of the primitive heart tube
Exact source: MP:0009328
